# AM-38

Organism: Homo sapiens
Source: Enrichr library DepMap CRISPR GeneDependency CellLines 2023
Set type: genes whose CRISPR knockout reduces the fitness of a cancer cell line
Resource: https://depmap.org/

Genes (406):
C11orf65, COA5, POLE3, RPL35A, NUP58, CRACD, C9orf78, ANAPC13, CPOX, DGCR6, MTRF1, COX4I1, EFNA3, WNK4, IRF2BP2, UGT2B11, FAAP24, H2AC8, OTOA, PPP2R5B, HSD17B10, MIX23, WDR26, KRTAP5-1, PARL,
YWHAZ, PTTG1, SETDB1, CLK2, RPL21, ABHD15, GNL1, C3orf38, PARS2, KRTAP5-3, PIGS, ARRDC4, MRPL3, ALDOC, LENG8, ABHD10, CYB5B, TM7SF2, KIF18B, LYPLA1, MRPL51, DNLZ, TRIM61, PKD2, CDS2,
CSDE1, ATP13A1, RBM10, RPUSD4, KATNB1, GON4L, DERL3, TSPAN31, SNRPD3, PRADC1, TRAF4, IGF1R, BAZ1A, PC, SUZ12, LAMTOR4, MAP3K11, P2RY6, SPTSSA, AMMECR1L, MTF2, YAP1, BRI3, TGFBRAP1, MSL1,
NOA1, LCE1F, LCE2C, ADAM2, MPRIP, VPS52, ITPR3, GLRX5, ARMC10, SOWAHC, JPH1, LSM12, FAF2, MRPS35, TRAPPC13, RPL13A, ATP5MC2, NDUFB1, HEXIM1, ERAL1, HSPB7, KBTBD3, BRMS1, TLCD1, RNF168,
IWS1, CTXN1, YWHAG, TMEM41B, COMTD1, THRSP, KIF14, TKT, RARS2, DPM3, CD86, CPNE2, ZFP91, KIAA1143, HCFC1R1, UBE2Z, TIPE2, DHRS13, SGPP1, EMC4, BRCA2, RPL6, TBC1D10C, ZFP36L1, TAF13,
ALX3, RIOX2, RNF181, TSC22D2, RPL15, ATAD5, CTBS, SINHCAF, MRPS28, INTS4, STAT5B, H3-3B, CA5A, BNIP2, GJA1, PLAC9, R3HDM1, HEMK2, ZBTB39, CWC25, NME1, ELAVL1, PSG11, POC1A, BCDIN3D,
SLC3A2, ATG3, PDCL3, CDV3, OMP, ALOX5, LLPH, HID1, ADAM21, TEAD1, AZGP1, CDH2, ATF7, BICD2, USP12, PFN2, ARF6, PDCL2, PTCD1, WDR73, RPSA, SUMO2, DDX19A, ZNF593, GRM2,
MUS81, JKAMP, RHOC, SREK1, REV3L, MLX, PYURF, RBM4B, C5orf15, HYDIN, TRMT10C, HLA-B, TIGD3, LTBP3, SREBF1, LCE1B, CCL26, FBLIM1, ABHD17A, RPL23A, HJV, FAM168A, H1-2, IMPDH2, NCKAP5L,
IRS2, RELA, CLCC1, METTL17, FOXA1, NDUFV1, ATP5PF, NCOA4, EXOC8, LHB, REST, HNRNPD, RGP1, C2orf68, ELOF1, ATP5MC1, RBBP7, RPL7L1, STARD7, ARF3, SRCIN1, MBTPS2, NFKBIE, USP1, ARMC5,
ATP23, CASC3, FAM50A, PALM, RPL36A, SPRR1B, UBAP2L, KRT31, ZC3H13, TCERG1, CHTOP, BAP1, ATXN2, SLC35D2, COG4, RRN3, PROCA1, KCNJ9, MAML2, LGALS13, LAMTOR5, LGALS9, COASY, RPP25L, DCTN1,
ADSS2, WDR36, PCNP, NUP35, B3GAT3, ASTL, MPHOSPH8, ARID1A, MIEN1, HOXC5, CYC1, CMIP, POLR2M, NPM1, UBC, PSG4, TACC3, VCPIP1, VPS4A, MRPS18B, KRT8, SURF4, EEF1A1, RCC1L, TOR2A,
DROSHA, EPOP, ITM2B, MAST2, SCYL1, THOC6, RSAD1, BCAP31, HNRNPR, NASP, VTN, VPS54, CXCL2, CDCA3, EPN3, MRPL40, CRYGD, TMEM92, FBXO42, RAB6A, MIMS1, DNAJB11, MEAF6, KMT5B, AMY2A,
FOXM1, RNF123, KRTAP9-6, DSTN, STAG2, PIM1, RRAGC, SPCS1, UNC50, UQCR11, NONO, TAF1D, C17orf75, IGLON5, LMNA, WAPL, CIT, DMRTA2, FAM149B1, ARHGAP11A, PHF12, CEP97, PABIR1, RAB1A, LIG3,
COX11, CDK6, GOT2, SPMAP1, SMG8, EEF1AKMT3, FANCM, BRAF, TUBA3C, SMG1, SEC62, PDE12, STAMBP, STIP1, KRTAP21-1, CCNT1, SORT1, SRPK1, ZNF658, CAMLG, NGFR, MDM2, E2F1, MED24, NUDT8,
TEKT4, MAP2K1, CKS2, SRSF9, SPAG5, WDR70, RPS10, NDE1, RPS2, CTDNEP1, ARID5A, PSRC1, HUS1, ADAM30, THAP5, KRTAP4-9, DUSP22, NTN1, ZBTB2, SLC25A5, NFE2L3, COQ5, ATP7A, FCGR1A, FOSL1,
CASTOR2, NIPBL, FANCF, RHOA, PSPC1, JUN, PFKFB4, YEATS2, MYRF, CBFB, BOC, OSBPL8, ZNF236, BAZ1B, ENSA, BLTP2, SLC25A41, PALB2, RMI2, AP3M1, NFATC2IP, BRAT1, TAF5L, ALDH9A1, TEFM,
TOR1AIP2, ZFC3H1, FLII, COXFA4, GLTP, HNRNPA1
